Organism: Homo sapiens
Source: DisGeNET, all sources
Class: Finding

Score 0.1 to 0.3 (17):
- CFTR (CF transmembrane conductance regulator)
- NPM1 (nucleophosmin 1)
- NUMA1 (nuclear mitotic apparatus protein 1)
- PML (PML nuclear body scaffold)
- PRKAR1A (protein kinase cAMP-dependent type I regulatory subunit alpha)
- RARA (retinoic acid receptor alpha)
- SCNN1A (sodium channel epithelial 1 subunit alpha)
- SCNN1B (sodium channel epithelial 1 subunit beta)
- SCNN1G (sodium channel epithelial 1 subunit gamma)
- STAT3 (signal transducer and activator of transcription 3)
- STAT5B (signal transducer and activator of transcription 5B)
- ZBTB16 (zinc finger and BTB domain containing 16)
- BCOR (BCL6 corepressor)
- NABP1 (nucleic acid binding protein 1)
- TBL1XR1 (TBL1X/Y related 1)
- FIP1L1 (factor interacting with PAPOLA and CPSF1)
- IRF2BP2 (interferon regulatory factor 2 binding protein 2)

Disease: Productive Cough
UMLS: C0239134
